TPM3P4 (Homo sapiens): relations recorded in curated interaction databases

TPM3P4 interacts with AHCYL1 (BioGRID) [PMID 22939629]; PAN2 (BioGRID) [PMID 23398456]; PRDX2 (BioGRID) [PMID 22939629]; SFXN1 (BioGRID) [PMID 22939629]; SRXN1 (BioGRID) [PMID 22939629]; TPM4 (BioGRID) [PMID 22939629]; VCP (BioGRID) [PMID 23383273].